Organism: Dictyostelium discoideum
Source: Gene Ontology annotations
Aspect: cellular component
Evidence codes: IBA biological aspect of ancestor; IEA electronic annotation

Genes annotated directly (2):
- DDB_G0279321 (hypothetical protein): part of, IEA
- DDB_G0282497 (hypothetical protein): part of, IEA

Genes annotated directly: part of, IBA (6):
bysl, DDB_G0276255, DDB_G0279821, ltv1, rio1, rio2

Further genes annotated to more specific terms (2):
DDB_G0275403, nop14

GO term: preribosome, small subunit precursor
A preribosomal complex consisting of 20S pre-rRNA, ribosomal proteins including late-associating small subunit proteins, and associated proteins; a precursor of the eukaryotic cytoplasmic small ribosomal subunit.
Identifier: GO:0030688
Parent terms: is a preribosome
Child terms with annotated genes: Noc4p-Nop14p complex (2)
